GO term: phosphatase regulator activity
Species: Danio rerio
Database: Gene Ontology annotations
Description: Binds to and modulates the activity of a phosphatase, an enzyme which catalyzes of the removal of a phosphate group from a substrate molecule.
Identifier: GO:0019208
Parent terms: is a enzyme regulator activity
Child terms with annotated genes: phosphatase activator activity (9); phosphatase inhibitor activity (15); protein phosphatase regulator activity (46)
Aspect: molecular function
Evidence codes: IBA biological aspect of ancestor; IEA electronic annotation; ISS sequence or structural similarity

Genes annotated directly (4):
- bmp2k (BMP2 inducible kinase): enables, IBA
- ppp1r12a (protein phosphatase 1, regulatory subunit 12A): enables, IEA; ISS
- ppp1r12c (protein phosphatase 1, regulatory subunit 12C): enables, IEA
- zmp:0000001167 (zmp:0000001167): enables, IEA

Further genes annotated to more specific terms (45):
- ppp1r14bb (protein phosphatase 1, regulatory (inhibitor) subunit 14Bb)
- ppp2r5b (protein phosphatase 2, regulatory subunit B', beta)
- ensaa (endosulfine alpha a)
- ppp4r2a (protein phosphatase 4, regulatory subunit 2a)
- cntrl (centriolin)
- ppp1r1b (protein phosphatase 1, regulatory (inhibitor) subunit 1B)
- ppp2r3a (protein phosphatase 2, regulatory subunit B'', alpha)
- anp32e (acidic nuclear phosphoprotein 32 family member E)
- ambra1b (autophagy and beclin 1 regulator 1b)
- ensab (endosulfine alpha b)
- ptpa (protein phosphatase 2 phosphatase activator)
- ppp6r2b (protein phosphatase 6, regulatory subunit 2b)
- phactr1 (phosphatase and actin regulator 1)
- ppp2r5a (protein phosphatase 2, regulatory subunit B', alpha isoform)
- ppp2r1ba (protein phosphatase 2, regulatory subunit A, beta a)
- ppp1r17 (protein phosphatase 1 regulatory subunit 17)
- ppp3r1a (protein phosphatase 3, regulatory subunit B, alpha a)
- ppp2r2ab (protein phosphatase 2, regulatory subunit B, alpha b)
- ppp4r4 (protein phosphatase 4, regulatory subunit 4)
- ppp1r26 (protein phosphatase 1, regulatory subunit 26)
- ppp1r3b (protein phosphatase 1, regulatory subunit 3B)
- pabir2 (PABIR family member 2)
- phactr2 (phosphatase and actin regulator 2)
- ppp2r2cb (protein phosphatase 2, regulatory subunit B, gamma b)
- cnep1r1 (CTD nuclear envelope phosphatase 1 regulatory subunit 1)
- ppp6r3 (protein phosphatase 6, regulatory subunit 3)
- ppp4r2b (protein phosphatase 4, regulatory subunit 2b)
- rcan2 (regulator of calcineurin 2)
- ppp2r5ca (protein phosphatase 2, regulatory subunit B', gamma a)
- tiprl (TIP41, TOR signaling pathway regulator-like (S. cerevisiae))
- ppp4r3a (protein phosphatase 4 regulatory subunit 3A)
- ppp1r8a (protein phosphatase 1, regulatory subunit 8a)
- ppp2r2aa (protein phosphatase 2, regulatory subunit B, alpha a)
- phactr3b (phosphatase and actin regulator 3b)
- wbp11 (WW domain binding protein 11)
- ambra1a (autophagy and beclin 1 regulator 1a)
- phactr4a (phosphatase and actin regulator 4a)
- ppp1r16a (protein phosphatase 1, regulatory subunit 16A)
- phactr4b (phosphatase and actin regulator 4b)
- ppp2r3b (protein phosphatase 2, regulatory subunit B'', beta)
- ppp2r2bb (protein phosphatase 2, regulatory subunit B, beta b)
- ppp1r1c (protein phosphatase 1, regulatory (inhibitor) subunit 1C)
- ppp1r11 (protein phosphatase 1, regulatory (inhibitor) subunit 11)
- ppp2r2d (protein phosphatase 2, regulatory subunit B, delta)
- ppp1r14ba (protein phosphatase 1, regulatory (inhibitor) subunit 14Ba)
